RP11-85L21.4
Homo sapiens, miEAA, NPInter mature

microRNAs (2):
- hsa-miR-184
- hsa-miR-379-3p
